Organism: Homo sapiens
Source: Enrichr library UK Biobank GWAS v1
Set type: genes mapped to variants associated with a trait
Resource: https://www.ukbiobank.ac.uk/tag/gwas/

Genes (32):
CLEC16A, SNX27, TLR10, SERPINB7, MICA, RAD51B, TNFRSF11A, ATXN2, FLG, TLR1, TDRKH, HLA-DQB1, EYA2, IL33R, RORA, ETS1, SUFU, CXCR5, EMSY, BTNL2, ARNT, WDR36, D2HGDH, ADAD1, ACTL9,
CNNM2, RPS26, SPRR2F, SPRR4, ENSA, IKZF1, MAGI2

Gene set: Age hay fever/rhinitis/eczema diagnosed 3761 raw
